# glucuronoside transmembrane transporter activity (GO:0015164)

Organism: Homo sapiens
Source: miEAA, GO Annotations indirect mature

microRNAs (4):
hsa-miR-124-3p, hsa-miR-192-5p, hsa-miR-335-5p, hsa-miR-197-3p
